Disease: autoinflammation-PLCG2-associated antibody deficiency-immune dysregulation
Species: Homo sapiens
Database: GenCC gene-disease validity submissions
Identifier: MONDO:0013944

Genes (1):
- PLCG2 (phospholipase C gamma 2): strong (autosomal dominant, Ambry Genetics); strong (autosomal dominant, Labcorp Genetics (formerly Invitae)) PMID:23000145 PMID:30619256; supportive (autosomal dominant, Orphanet) PMID:23000145; limited (autosomal dominant, G2P) PMID:23000145 PMID:30619256; 1 more
